GO term: pyrimidine nucleoside transport
Species: Sus scrofa
Database: Gene Ontology annotations
Description: The directed movement of a pyrimidine nucleoside, a pyrimidine base covalently bonded to a ribose or deoxyribose sugar, into, out of or within a cell, or between cells, by means of some agent such as a transporter or pore.
Identifier: GO:0015864
Parent terms: is a nucleoside transport
Child terms with annotated genes: cytidine transport (2); uridine transmembrane transport (5)
Aspect: biological process
Evidence codes: IBA biological aspect of ancestor

Genes annotated directly (1):
- SLC28A3 (solute carrier family 28 member 3): involved in, IBA

Further genes annotated to more specific terms (4):
- SLC29A2 (solute carrier family 29 member 2)
- SLC28A1 (solute carrier family 28 member 1)
- SLC28A2 (solute carrier family 28 member 2)
- SLC29A1 (solute carrier family 29 member 1)
